GO term: Y-form DNA binding
Species: Candida albicans SC5314
Database: Gene Ontology annotations
Description: Binding to a DNA segment shaped like a Y. This shape occurs when DNA contains a region of paired double-stranded DNA on one end and a region of unpaired DNA strands on the opposite end.
Identifier: GO:0000403
Synonyms: splayed Y-form DNA binding
Parent terms: is a DNA secondary structure binding
Aspect: molecular function
Evidence codes: IBA biological aspect of ancestor; IEA electronic annotation

Genes annotated directly (2):
- YBL053 (Ybl053p): enables, IEA
- CCE1 (cruciform cutting endonuclease): enables, IBA
